# spinocerebellar ataxia 4

Organism: Homo sapiens
Source: Alliance of Genome Resources disease annotations
Evidence codes: IAGP association of genotype and phenotype; IEA electronic annotation

An autosomal dominant cerebellar ataxia that is characterized by progressive ataxia, dysarthria and peripheral neuropathy that has material basis in heterozygous trinucleotide repeat expansion (GGCn) in the ZFHX3 gene on chromosome 16q22.

Associated genes (3):
- ZFHX2 (zinc finger homeobox 2): implicated via orthology, IEA based on zfh2 (Dme)
- ZFHX3 (zinc finger homeobox 3): implicated via orthology, IEA based on zfh2 (Dme) | implicated, IAGP
- ZFHX4 (zinc finger homeobox 4): implicated via orthology, IEA based on zfh2 (Dme)

Identifier: DOID:0050957
Synonyms: SCA4; spinocerebellar ataxia, autosomal dominant, with sensory axonal neuropathy; spinocerebellar ataxia type 4
Parent terms: is a autosomal dominant cerebellar ataxia
